Organism: Homo sapiens
Source: miEAA, GO Annotations indirect mature

microRNAs (175):
hsa-miR-6818-3p, hsa-miR-500b-3p, hsa-miR-371b-5p, hsa-miR-3617-3p, hsa-let-7b-5p, hsa-miR-376b-3p, hsa-miR-4649-3p, hsa-miR-450a-1-3p, hsa-miR-4778-3p, hsa-miR-1273h-5p, hsa-miR-544b, hsa-miR-500a-3p, hsa-miR-665, hsa-miR-26b-5p, hsa-miR-548o-3p, hsa-miR-7847-3p, hsa-miR-888-5p, hsa-miR-1226-3p, hsa-miR-887-5p, hsa-miR-6808-5p, hsa-miR-4659a-3p, hsa-miR-6765-3p, hsa-miR-124-5p, hsa-miR-16-1-3p, hsa-miR-654-5p,
hsa-miR-30a-5p, hsa-miR-548s, hsa-miR-6849-3p, hsa-miR-6499-3p, hsa-miR-223-3p, hsa-miR-541-3p, hsa-miR-4698, hsa-miR-3622b-3p, hsa-miR-940, hsa-miR-548aq-3p, hsa-miR-3689b-3p, hsa-miR-1247-3p, hsa-miR-503-5p, hsa-miR-30b-5p, hsa-miR-455-3p, hsa-miR-7854-3p, hsa-miR-216b-5p, hsa-miR-4272, hsa-miR-6732-3p, hsa-miR-6851-5p, hsa-miR-4452, hsa-miR-1199-5p, hsa-miR-505-5p, hsa-miR-4262, hsa-miR-484,
hsa-miR-6751-3p, hsa-miR-3929, hsa-miR-10b-5p, hsa-miR-935, hsa-miR-181c-5p, hsa-miR-6788-5p, hsa-miR-548ah-3p, hsa-miR-133b, hsa-miR-485-5p, hsa-miR-30a-3p, hsa-miR-3912-5p, hsa-miR-4756-3p, hsa-miR-4659b-3p, hsa-miR-6513-5p, hsa-miR-3182, hsa-miR-5699-3p, hsa-miR-1-3p, hsa-miR-6883-5p, hsa-miR-6895-3p, hsa-miR-4684-5p, hsa-miR-4478, hsa-miR-181a-5p, hsa-miR-3190-5p, hsa-miR-6740-3p, hsa-miR-7152-5p,
hsa-miR-195-5p, hsa-miR-221-3p, hsa-miR-548aj-3p, hsa-miR-192-5p, hsa-miR-6516-5p, hsa-miR-548x-3p, hsa-miR-133a-3p, hsa-miR-3924, hsa-miR-125b-5p, hsa-miR-555, hsa-miR-3614-5p, hsa-miR-30b-3p, hsa-miR-3689d, hsa-miR-3913-5p, hsa-miR-493-5p, hsa-miR-6893-5p, hsa-miR-330-3p, hsa-miR-6086, hsa-miR-34a-5p, hsa-miR-30c-5p, hsa-miR-1292-3p, hsa-miR-9-5p, hsa-miR-3689c, hsa-miR-7160-5p, hsa-miR-30c-2-3p,
hsa-miR-4433a-3p, hsa-miR-383-3p, hsa-miR-26a-5p, hsa-miR-126-5p, hsa-miR-3613-3p, hsa-miR-1233-3p, hsa-miR-141-5p, hsa-miR-6760-3p, hsa-miR-216a-5p, hsa-miR-129-5p, hsa-miR-6884-5p, hsa-miR-3606-5p, hsa-miR-6780a-5p, hsa-miR-7162-3p, hsa-miR-6799-5p, hsa-miR-615-3p, hsa-miR-6748-3p, hsa-miR-181d-5p, hsa-miR-3622a-3p, hsa-miR-8064, hsa-miR-3689a-3p, hsa-miR-3646, hsa-miR-15a-5p, hsa-miR-6779-5p, hsa-miR-199a-5p,
hsa-miR-4728-5p, hsa-miR-373-5p, hsa-miR-3065-3p, hsa-miR-30e-5p, hsa-miR-548ae-3p, hsa-miR-100-5p, hsa-miR-4421, hsa-miR-4303, hsa-miR-4795-3p, hsa-miR-6500-3p, hsa-miR-339-5p, hsa-miR-34c-3p, hsa-miR-6785-5p, hsa-miR-4722-5p, hsa-miR-149-3p, hsa-miR-548j-3p, hsa-miR-1225-3p, hsa-miR-4768-3p, hsa-miR-16-5p, hsa-miR-15b-5p, hsa-miR-124-3p, hsa-miR-548am-3p, hsa-miR-3926, hsa-miR-7977, hsa-miR-10a-5p,
hsa-miR-6880-5p, hsa-miR-3122, hsa-miR-377-5p, hsa-miR-183-3p, hsa-miR-30d-5p, hsa-miR-5582-3p, hsa-miR-5587-5p, hsa-miR-4697-3p, hsa-miR-186-5p, hsa-miR-4468, hsa-miR-34b-3p, hsa-miR-30c-1-3p, hsa-miR-6134, hsa-miR-1228-5p, hsa-miR-616-5p, hsa-miR-181b-5p, hsa-miR-593-3p, hsa-miR-3662, hsa-miR-1256, hsa-miR-7106-5p, hsa-miR-432-5p, hsa-miR-1827, hsa-miR-548e-5p, hsa-miR-1323, hsa-miR-7850-5p

microRNA set: late endosome to vacuole transport (GO:0045324)
